# PIERICIDIN A

Organism: Homo sapiens
Source: Probes & Drugs

Targets (5):
- MT-ND1 (mitochondrially encoded NADH dehydrogenase 1): biochemical pActivity 8.37
- NDUFAB1 (NADH:ubiquinone oxidoreductase subunit AB1): biochemical pActivity 8.3
- NDUFV1 (NADH:ubiquinone oxidoreductase core subunit V1): biochemical pActivity 8.3
- NR1H3 (nuclear receptor subfamily 1 group H member 3): biochemical pActivity 5.49
- PRDX1 (peroxiredoxin 1): biochemical pActivity 5.58
